ETS1
Homo sapiens, miEAA, NPInter mature

microRNAs (69):
- hsa-miR-101-3p
- hsa-miR-1224-3p
- hsa-miR-1236-3p
- hsa-miR-125a-3p
- hsa-miR-125b-1-3p
- hsa-miR-127-3p
- hsa-miR-1285-3p
- hsa-miR-1299
- hsa-miR-1304-5p
- hsa-miR-139-3p
- hsa-miR-144-3p
- hsa-miR-145-3p
- hsa-miR-146a-3p
- hsa-miR-16-2-3p
- hsa-miR-17-3p
- hsa-miR-187-3p
- hsa-miR-1909-3p
- hsa-miR-190a-5p
- hsa-miR-1914-3p
- hsa-miR-195-3p
- hsa-miR-199a-3p
- hsa-miR-199b-3p
- hsa-miR-19a-3p
- hsa-miR-19b-1-5p
- hsa-miR-19b-2-5p
- hsa-miR-203a-3p
- hsa-miR-205-3p
- hsa-miR-21-3p
- hsa-miR-216a-3p
- hsa-miR-24-2-5p
- hsa-miR-29c-3p
- hsa-miR-3065-3p
- hsa-miR-3183
- hsa-miR-338-3p
- hsa-miR-377-3p
- hsa-miR-410-3p
- hsa-miR-4288
- hsa-miR-4290
- hsa-miR-4307
- hsa-miR-4319
- hsa-miR-455-3p
- hsa-miR-497-3p
- hsa-miR-518d-3p
- hsa-miR-518f-3p
- hsa-miR-5195-3p
- hsa-miR-520c-3p
- hsa-miR-526a-5p
- hsa-miR-545-3p
- hsa-miR-548c-3p
- hsa-miR-548p
- hsa-miR-548s
- hsa-miR-548u
- hsa-miR-548v
- hsa-miR-548x-3p
- hsa-miR-568
- hsa-miR-570-3p
- hsa-miR-576-3p
- hsa-miR-590-3p
- hsa-miR-612
- hsa-miR-626
- hsa-miR-632
- hsa-miR-633
- hsa-miR-639
- hsa-miR-660-5p
- hsa-miR-670-3p
- hsa-miR-766-3p
- hsa-miR-891b
- hsa-miR-941
- hsa-miR-95-3p
